txnrd1
Homo sapiens, Harmonizome dataset GeneRIF Biological Term Annotations

thioredoxin reductase 1. This gene encodes a member of the family of pyridine nucleotide oxidoreductases. This protein reduces thioredoxins as well as other substrates, and plays a role in selenium metabolism and protection against oxidative stress. The functional enzyme is thought to be a homodimer which uses FAD as a cofactor. Each subunit contains a selenocysteine (Sec) residue which is required for catalytic activity. The selenocysteine is encoded by the UGA codon that normally signals translation termination. The 3' UTR of selenocysteine-containing genes have a common stem-loop structure, the sec insertion sequence (SECIS), that is necessary for the recognition of UGA as a Sec codon rather than as a stop signal. Alternative splicing results in several transcript variants encoding the same or different isoforms. [provided by RefSeq, Jul 2008] (NCBI Entrez Gene Database, 7296)

Set type: biological term
Association: gene-biological term associations from literature-supported statements describing functions of genes
Measurement: association by literature curation

Genes (4):
- FMR1 (fragile X messenger ribonucleoprotein 1)
- GPX1 (glutathione peroxidase 1)
- TXNRD1 (thioredoxin reductase 1)
- TXNRD2 (thioredoxin reductase 2)
